Compound: PD226927
Species: Homo sapiens
Database: Probes & Drugs

Targets (4):
- ALDH1A1 (aldehyde dehydrogenase 1 family member A1): biochemical pActivity 4.4
- AMPC: biochemical pActivity 5.55
- PKM (pyruvate kinase M1/2): biochemical pActivity 4.8
- PTPN11 (protein tyrosine phosphatase non-receptor type 11): biochemical pActivity 7.55
